# hydrogen ion transmembrane transport (GO:1902600)

Organism: Drosophila melanogaster
Source: FlyEnrichr library GO Biological Process 2018
Set type: genes annotated to a Gene Ontology biological process

Genes (22):
Ndae1, Ucp4A, Ucp4C, Ucp4B, ATPsynepsilonL, ATPsynbetaL, ATPsynB, blw, ATPsynF, ATPsynC, ATPsynCF6, ATPsyndelta, CG10731, ATPsynD, ATPsynE, ATPsynG, ATPsyngamma, Letm1, sun, ATPsynbeta, Vha44, ATPsynO
